GO term: obsolete vesicle tethering to endoplasmic reticulum
Species: Xenopus tropicalis
Database: Gene Ontology annotations
Description: OBSOLETE. The initial, indirect interaction between a transport vesicle membrane and the membrane of the endoplasmic reticulum. This interaction is mediated by tethering factors (or complexes), which interact with both membranes. Interaction can occur via direct binding to membrane phospholipids or membrane proteins, or via binding to vesicle coat proteins. This process is distinct from and prior fusion.
Identifier: GO:0099044
Aspect: biological process
Evidence codes: IBA biological aspect of ancestor

Genes annotated directly (2):
- stard3 (StAR related lipid transfer domain containing 3): involved in, IBA
- stard3nl (STARD3 N-terminal like): involved in, IBA
